# Adenocarcinoma of small intestine

Organism: Homo sapiens
Source: Enrichr library DisGeNET
Set type: genes associated with a disease
Resource: https://www.disgenet.org

Genes (13):
HPP1, KRAS, MUC2, EGFR, MLH1, PDXP, APC, CDKN2A, MRC1, MUC5AC, ERBB2, MME, BRAF
